establishment of protein localization to membrane (GO:0090150)
Danio rerio, FishEnrichr library GO Biological Process GeneRIF Predicted zscore

Set type: genes predicted for the term from their co-expression with genes already linked to it

Genes (96):
ackr3b adgra2 ajuba akt2 amotl2a boc cad cav1 ccdc80 cdh2 cdh5 cemip2 col18a1a col4a5 col4a6 creb3l2 ctnna1 dusp6 dysf ednraa egfl7 ehd1b eng epas1b ephb4a
ephb4b erbb2 esama fbn3 fermt2 fgfr1a flt1 flt4 fn1a foxc1a frem1b frem3 gli2a gli2b gpc4 heg1 hmcn2 hspg2 igf2b igf2bp1 il6st inppl1a itga5 itgb1a jam3b
kdm6ba kdr kdrl klf6a krt8 lamb1a lrp5 macf1a mcamb met mmp15b myh10 myh9a myo18ab myo1b myo1cb net1 notch1b notch3 pals1a pdgfra piezo1 plod1a plxnb2a.1 ppp2r3a
prdm5 prpf8 rab11a rhoua rock2a sdc2 sox18 sox7 sox9a sulf1 tbx2b tgfb3 tie1 tmem88a trpv4 vclb vgll4b wls wnt5b wwtr1 yap1
